# Endometrial Intraepithelial Neoplasia

Organism: Homo sapiens
Source: Harmonizome dataset DisGeNET Gene-Disease Associations
Set type: disease
Association: gene-disease associations curated from genetic association studies
Measurement: genetic association by data aggregation from genome-wide association and other genetic association studies

Genes (15):
- AKT1 (AKT serine/threonine kinase 1)
- BCL2 (BCL2 apoptosis regulator)
- CTNNB1 (catenin beta 1)
- FOXO1 (forkhead box O1)
- MLH1 (mutL homolog 1)
- MRC1 (mannose receptor C-type 1)
- PAX2 (paired box 2)
- PIK3CA (phosphatidylinositol-4,5-bisphosphate 3-kinase catalytic subunit alpha)
- PIK3CB (phosphatidylinositol-4,5-bisphosphate 3-kinase catalytic subunit beta)
- PIK3CD (phosphatidylinositol-4,5-bisphosphate 3-kinase catalytic subunit delta)
- PIK3CG (phosphatidylinositol-4,5-bisphosphate 3-kinase catalytic subunit gamma)
- PTEN (phosphatase and tensin homolog)
- SMAD4 (SMAD family member 4)
- TP53 (tumor protein p53)
- VEGFB (vascular endothelial growth factor B)

Link: https://www.disgenet.org/browser/0/1/0/C1333394
